# xylan 1,4-beta-xylosidase activity

Organism: Gallus gallus
Source: Gene Ontology annotations
Aspect: molecular function
Evidence codes: IEA electronic annotation

Catalysis of the hydrolysis of (1->4)-beta-D-xylans so as to remove successive D-xylose residues from the non-reducing termini.

Genes annotated directly (1):
- IDUA (iduronidase, alpha-L-): enables, IEA

Identifier: GO:0009044
Parent terms: is a xylanase activity
